Organism: Danio rerio
Source: Alliance of Genome Resources disease annotations
Further genes annotated only to more specific terms: 1699
Evidence codes: IEA electronic annotation

Associated genes (53):
- tlr2 (toll-like receptor 2): marker via orthology, IEA based on TLR2 (Hsa)
- mhc1uma (major histocompatibility complex class I UMA): implicated via orthology, IEA based on HLA-G (Hsa)
- ephx1 (epoxide hydrolase 1, microsomal (xenobiotic)): implicated via orthology, IEA based on EPHX1 (Hsa)
- mhc1zda (major histocompatibility complex class I ZDA): implicated via orthology, IEA based on HLA-G (Hsa)
- edn1 (endothelin 1): marker via orthology, IEA based on EDN1 (Hsa)
- tnfb (tumor necrosis factor b (TNF superfamily, member 2)): marker via orthology, IEA based on TNF (Hsa)
- ace (angiotensin I converting enzyme (peptidyl-dipeptidase A) 1): implicated via orthology, IEA based on ACE (Hsa)
- mhc1zca (major histocompatibility complex class I ZCA): implicated via orthology, IEA based on HLA-G (Hsa)
- mhc1zja (major histocompatibility complex class I ZJA): implicated via orthology, IEA based on HLA-G (Hsa)
- ephx5 (epoxide hydrolase 5): implicated via orthology, IEA based on EPHX1 (Hsa)
- gstp1.2 (glutathione S-transferase pi 1.2): implicated via orthology, IEA based on GSTP1 (Hsa)
- hbl2 (hexose-binding lectin 2): implicated via orthology, IEA based on MBL2 (Hsa)
- vdra (vitamin D receptor a): implicated via orthology, IEA based on VDR (Hsa)
- f5 (coagulation factor V): implicated via orthology, IEA based on F5 (Hsa)
- hbl1 (hexose-binding lectin 1): implicated via orthology, IEA based on MBL2 (Hsa)
- bdkrb2 (bradykinin receptor B2): implicated via orthology, IEA based on BDKRB2 (Hsa)
- ptger3 (prostaglandin E receptor 3 (subtype EP3)): implicated via orthology, IEA based on PTGER3 (Hsa)
- mxa (myxovirus (influenza) resistance A): marker via orthology, IEA based on MX1 (Hsa)
- il13 (interleukin 13): marker via orthology, IEA based on IL13 (Hsa)
- ccl38.1 (chemokine (C-C motif) ligand 38, duplicate 1): marker via orthology, IEA based on Ccl11 (Rno) | implicated via orthology, IEA based on Ccl2 (Rno)
- clasp1a (cytoplasmic linker associated protein 1a): implicated via orthology, IEA based on CLASP1 (Hsa)
- tacr2 (tachykinin receptor 2): implicated via orthology, IEA based on TACR2 (Hsa)
- tnfa (tumor necrosis factor a (TNF superfamily, member 2)): marker via orthology, IEA based on TNF (Hsa)
- tardbpb (TAR DNA binding protein b): implicated via orthology, IEA based on Tardbp (Rno)
- si:dkey-63b1.1 (si:dkey-63b1.1): implicated via orthology, IEA based on BDKRB2 (Hsa)
- hmox1a (heme oxygenase 1a): marker via orthology, IEA based on Hmox1 (Rno)
- trpv1 (transient receptor potential cation channel, subfamily V, member 1): implicated via orthology, IEA based on Trpv1 (Rno)
- cysltr1 (cysteinyl leukotriene receptor 1): implicated via orthology, IEA based on Cysltr1 (Rno)
- tardbpa (TAR DNA binding protein a): implicated via orthology, IEA based on Tardbp (Rno)
- mbl2 (mannose binding lectin 2): implicated via orthology, IEA based on MBL2 (Hsa)
- ccl38.6 (chemokine (C-C motif) ligand 38, duplicate 6): marker via orthology, IEA based on Ccl11 (Rno) | implicated via orthology, IEA based on Ccl2 (Rno)
- mhc1zfa (major histocompatibility complex class I ZFA): implicated via orthology, IEA based on HLA-G (Hsa)
- mhc1zba (major histocompatibility complex class I ZBA): implicated via orthology, IEA based on HLA-G (Hsa)
- clasp1b (cytoplasmic linker associated protein 1b): implicated via orthology, IEA based on CLASP1 (Hsa)
- hbl4 (hexose-binding lectin 4): implicated via orthology, IEA based on MBL2 (Hsa)
- ptgs2b (prostaglandin-endoperoxide synthase 2b): implicated via orthology, IEA based on PTGS2 (Hsa)
- trpa1a (transient receptor potential cation channel, subfamily A, member 1a): implicated via orthology, IEA based on Trpa1 (Rno)
- mhc1uba (major histocompatibility complex class I UBA): implicated via orthology, IEA based on HLA-G (Hsa)
- mxb (myxovirus (influenza) resistance B): marker via orthology, IEA based on MX1 (Hsa)
- gata1b (GATA binding protein 1b): marker via orthology, IEA based on GATA1 (Hsa)
- il16 (interleukin 16): marker via orthology, IEA based on IL16 (Hsa)
- gata1a (GATA binding protein 1a): marker via orthology, IEA based on GATA1 (Hsa)
- trpa1b (transient receptor potential cation channel, subfamily A, member 1b): implicated via orthology, IEA based on Trpa1 (Rno)
- mhc1zea (major histocompatibility complex class I ZEA): implicated via orthology, IEA based on HLA-G (Hsa)
- il1rl1 (interleukin 1 receptor-like 1): marker via orthology, IEA based on IL1RL1 (Hsa)
- vdrb (vitamin D receptor b): implicated via orthology, IEA based on VDR (Hsa)
- tph2 (tryptophan hydroxylase 2 (tryptophan 5-monooxygenase)): implicated via orthology, IEA based on Tph2 (Rno)
- gstp1.1 (glutathione S-transferase pi 1.1): implicated via orthology, IEA based on GSTP1 (Hsa)
- ptgs2a (prostaglandin-endoperoxide synthase 2a): implicated via orthology, IEA based on PTGS2 (Hsa)
- ccl35.2 (chemokine (C-C motif) ligand 35, duplicate 2): implicated via orthology, IEA based on Ccl2 (Rno) | marker via orthology, IEA based on Ccl11 (Rno)
- il4 (interleukin 4): marker via orthology, IEA based on IL4 (Hsa)
- il6r (interleukin 6 receptor): implicated via orthology, IEA based on IL6R (Hsa)
- bdnf (brain derived neurotrophic factor): marker via orthology, IEA based on BDNF (Hsa)

Disease: respiratory system disease
A disease of anatomical entity that located in the respiratory system which extends from the nasal sinuses to the diaphragm.
Identifier: DOID:1579
Synonyms: respiratory disease; respiratory system diseases
Parent terms: is a thoracic disease
Child terms with annotated genes: lower respiratory tract disease (1512); respiratory allergy (436); asphyxia neonatorum (23); tracheal disease (24); influenza (49); Ciliary Motility Disorders (75); Respiratory Tract Fistula (17); Respiratory Tract Neoplasms (708); Respiration Disorders (222); Respiratory System Abnormalities (32); Respiratory Tract Infections (440); upper respiratory tract disease (402)
